Propofol
Homo sapiens, Enrichr library MAGMA Drugs and Diseases

Set type: genes mapped to variants associated with a trait
Resource: https://github.com/nybell/drugsets/tree/main/DATA/GENESETS

Genes (29):
ABCB1, ADRB2, APP, CYP2C9, ENO2, FAAH, GABRA1, GABRA2, GABRA3, GABRA4, GABRA5, GABRA6, GABRB1, GABRB2, GABRB3, GABRD, GABRE, GABRG1, GABRG2, GABRG3, GABRP, GABRQ, KCNH2, NOS1, NOS2,
SCN2A, SCN4A, TRPV1, UGT1A9
